chemosensory ventral triple row
Drosophila melanogaster, FlyBase phenotype annotations (phenotypic class, or the anatomical structure affected)

Genes whose perturbation gives this phenotype (2):
- ed (echinoid): ed<4.12> (ectopic) PMID:14627723
- sca (scabrous): sca<BP2> (ectopic) PMID:14627723
